Organism: Mus musculus
Source: MSigDB 2026.2.Mm, Mammalian Phenotype Ontology

Members (7):
Ercc8, Polh, Ercc2, Uros, Ro60, Fech, Ercc6

Gene set: MP_SKIN_PHOTOSENSITIVITY
abnormally heightened reactivity of the skin to sunlight
Exact source: MP:0001202
